GO term: spermidine catabolic process
Species: Mus musculus
Database: Gene Ontology annotations
Description: The chemical reactions and pathways resulting in the breakdown of spermidine, N-(3-aminopropyl)-1,4-diaminobutane.
Identifier: GO:0046203
Synonyms: spermidine breakdown; spermidine catabolism; spermidine degradation
Parent terms: is a polyamine catabolic process; is a spermidine metabolic process
Aspect: biological process
Evidence codes: IBA biological aspect of ancestor; IEA electronic annotation; ISO sequence orthology

Genes annotated directly (2):
- Dhps (deoxyhypusine synthase): involved in, ISO; IEA
- Paox (polyamine oxidase (exo-N4-amino)): involved in, IBA; ISO; IEA
